# Nystagmus (part 3 of 4)

Organism: Homo sapiens
Source: Human Phenotype Ontology gene annotations

Rhythmic, involuntary oscillations of one or both eyes related to abnormality in fixation, conjugate gaze, or vestibular mechanisms.

Genes with this phenotype in their diseases, continued:
- ROM1: Retinitis pigmentosa (ORPHA:791, very frequent)
- CABP4: Severe early-childhood-onset retinal dystrophy (ORPHA:364055, frequent); cone-rod synaptic disorder, congenital nonprogressive (OMIM:610427); Leber congenital amaurosis (ORPHA:65, frequent)
- MT-ATP6: NARP syndrome (OMIM:551500); Mitochondrial DNA-associated Leigh syndrome (ORPHA:255210, occasional); NARP syndrome (ORPHA:644, frequent); 1 more
- SMC1A: Cornelia de Lange syndrome (ORPHA:199, occasional)
- NARS2: combined oxidative phosphorylation defect type 24 (OMIM:616239)
- FGF17: Kallmann syndrome (ORPHA:478, occasional)
- CBL: Noonan syndrome (ORPHA:648, occasional)
- RRAS: Noonan syndrome (ORPHA:648, occasional)
- PRX: Charcot-Marie-Tooth disease type 3 (OMIM:145900, occasional)
- RBP3: Retinitis pigmentosa (ORPHA:791, very frequent)
- SEMA3A (semaphorin 3A): Kallmann syndrome (ORPHA:478, occasional)
- ATP5MK: Isolated ATP synthase deficiency (ORPHA:254913, occasional)
- UGP2: developmental and epileptic encephalopathy, 83 (OMIM:618744, 3/17)
- YWHAG: Non-specific early-onset epileptic encephalopathy (ORPHA:442835, occasional)
- MAPKAPK5: neurocardiofaciodigital syndrome (OMIM:619869, 2/3)
- B3GLCT: Peters plus syndrome (OMIM:261540); Peters plus syndrome (ORPHA:709, frequent)
- PDE6H: achromatopsia 6 (OMIM:610024, 2/3)
- WARS2: WARS2-related combined oxidative phosphorylation defect (ORPHA:572798, occasional); neurodevelopmental disorder, mitochondrial, with abnormal movements and lactic acidosis, with or without seizures (OMIM:617710, 1/1)
- MECR: dystonia, childhood-onset, with optic atrophy and basal ganglia abnormalities (OMIM:617282, 3/7); MEPAN syndrome (ORPHA:508093, frequent)
- MT-TK: Mitochondrial DNA-associated Leigh syndrome (ORPHA:255210, occasional)
- CAMTA1 (calmodulin binding transcription activator 1): Non-progressive cerebellar ataxia with intellectual disability (ORPHA:314647)
- RERE: 1p36 deletion syndrome (ORPHA:1606, occasional)
- TYR: oculocutaneous albinism type 1A (OMIM:203100); oculocutaneous albinism type 1B (OMIM:606952); Oculocutaneous albinism type 1A (ORPHA:79431, very frequent); 1 more
- CC2D2A: Retinitis pigmentosa (ORPHA:791, very frequent); Joubert syndrome with oculorenal defect (ORPHA:2318, frequent); Joubert syndrome with hepatic defect (ORPHA:1454, frequent); 1 more
- SOS1: Noonan syndrome (ORPHA:648, occasional)
- RFC1: cerebellar ataxia with neuropathy and bilateral vestibular areflexia syndrome (OMIM:614575, 7/12)
- FEZF1: Kallmann syndrome (ORPHA:478, occasional)
- CRYBB1: cataract 17 multiple types (OMIM:611544); Cataract-microcornea syndrome (ORPHA:1377, occasional)
- PNPLA6: Oliver-McFarlane syndrome (OMIM:275400, 11/11); Laurence-Moon syndrome (ORPHA:2377, occasional); Cerebellar ataxia-hypogonadism syndrome (ORPHA:1173, very frequent); 1 more
- FLRT1: Spastic paraplegia-optic atrophy-neuropathy syndrome (ORPHA:320406, occasional)
- NUS1: Non-specific early-onset epileptic encephalopathy (ORPHA:442835, occasional)
- SLC45A2: Oculocutaneous albinism type 4 (ORPHA:79435, very frequent); oculocutaneous albinism type 4 (OMIM:606574, 9/18)
- PPP1CB (protein phosphatase 1 catalytic subunit beta): Noonan syndrome-like disorder with loose anagen hair 2 (OMIM:617506, 1/4)
- MT-TL1: Mitochondrial DNA-associated Leigh syndrome (ORPHA:255210, occasional)
- HTRA1: cerebral arteriopathy, autosomal recessive, with subcortical infarcts and leukoencephalopathy 2 (OMIM:600142, occasional)
- BMP4 (bone morphogenetic protein 4): Microphthalmia with brain and digit anomalies (ORPHA:139471, occasional); microphthalmia with brain and digit anomalies (OMIM:607932)
- BBS2: Bardet-Biedl syndrome (ORPHA:110, frequent); Retinitis pigmentosa (ORPHA:791, very frequent)
- FOXC1 (forkhead box C1): Peters anomaly (ORPHA:708, very rare); Isolated aniridia (ORPHA:250923, very frequent)
- VPS13B: Cohen syndrome (ORPHA:193, occasional)
- CACNA1B: Non-specific early-onset epileptic encephalopathy (ORPHA:442835, occasional); neurodevelopmental disorder with seizures and nonepileptic hyperkinetic movements (OMIM:618497, 2/6)
- ZNF423: Joubert syndrome with oculorenal defect (ORPHA:2318, frequent)
- RORA: intellectual developmental disorder with or without epilepsy or cerebellar ataxia (OMIM:618060, 1/13)
- ATXN8OS: Spinocerebellar ataxia type 8 (ORPHA:98760, frequent); spinocerebellar ataxia type 8 (OMIM:608768)
- NPTX1: spinocerebellar ataxia 50 (OMIM:620158, 13/16)
- TTPA: Ataxia with vitamin E deficiency (ORPHA:96, frequent)
- PIBF1: Isolated Joubert syndrome (ORPHA:475, frequent)
- PRR12: neuroocular syndrome 1 (OMIM:619539, 2/5)
- SNF8: neurodevelopmental disorder plus optic atrophy (OMIM:620784, 3/4); developmental and epileptic encephalopathy 115 (OMIM:620783, 2/2)
- RNU6-8: Retinitis pigmentosa (ORPHA:791, very frequent)
- ANTXR1: GAPO syndrome (OMIM:230740, 2/4); GAPO syndrome (ORPHA:2067, occasional)
- NT5C2: hereditary spastic paraplegia 45 (OMIM:613162)
- IMPDH1 (inosine monophosphate dehydrogenase 1): Retinitis pigmentosa (ORPHA:791, very frequent); Leber congenital amaurosis (ORPHA:65, frequent); Leber congenital amaurosis 11 (OMIM:613837)
- NHS: Nance-Horan syndrome (OMIM:302350, 1/2); Nance-Horan syndrome (ORPHA:627, very frequent)
- KCNK4: facial dysmorphism, hypertrichosis, epilepsy, intellectual/developmental delay, and gingival overgrowth syndrome (OMIM:618381, 2/3)
- KMT2D (lysine methyltransferase 2D): Kabuki syndrome (ORPHA:2322, occasional)
- FGFRL1 (fibroblast growth factor receptor like 1): Wolf-Hirschhorn syndrome (OMIM:194190, frequent)
- SLC29A3: Dysosteosclerosis (ORPHA:1782, very frequent)
- SIGMAR1: Juvenile amyotrophic lateral sclerosis (ORPHA:300605, occasional)
- MT-ND3: Isolated complex I deficiency (ORPHA:2609, very frequent); Mitochondrial DNA-associated Leigh syndrome (ORPHA:255210, occasional)
- CNTNAP2: CNTNAP2-related developmental and epileptic encephalopathy (ORPHA:163681, occasional)
- IFIH1: Aicardi-Goutieres syndrome 7 (OMIM:615846, 1/5); Aicardi-Goutières syndrome (ORPHA:51, occasional)
- SOST: sclerosteosis 1 (OMIM:269500)
- TCTN2 (tectonic family member 2): Isolated Joubert syndrome (ORPHA:475, frequent); Joubert syndrome 24 (OMIM:616654, 1/1)
- PANK4: cataract 49 (OMIM:619593, 4/6)
- KARS1: leukoencephalopathy, progressive, infantile-onset, with or without deafness (OMIM:619147, 6/6)
- DCT: oculocutaneous albinism type 8 (OMIM:619165, 2/2)
- CEP290: Bardet-Biedl syndrome (ORPHA:110, frequent); Leber congenital amaurosis (ORPHA:65, frequent); Joubert syndrome 5 (OMIM:610188, 11/21); 2 more
- EXT2: Potocki-Shaffer syndrome (ORPHA:52022, frequent)
- SIN3A: chromosome 15q24 deletion syndrome (OMIM:613406); 15q24 microdeletion syndrome (ORPHA:94065, occasional)
- CNGA3: Cone rod dystrophy (ORPHA:1872, occasional); achromatopsia 2 (OMIM:216900, 2/2)
- BCAS3: Hengel-Maroofian-Schols syndrome (OMIM:619641, 3/15)
- INPP5E: Joubert syndrome with ocular anomaly (ORPHA:220493, frequent); MORM syndrome (ORPHA:75858); Joubert syndrome with hepatic defect (ORPHA:1454, frequent); 1 more
- MKKS: Bardet-Biedl syndrome (ORPHA:110, frequent)
- NDUFAF2: Isolated complex I deficiency (ORPHA:2609, very frequent); mitochondrial complex I deficiency, nuclear type 10 (OMIM:618233, 1/1)
- NDUFAF8: Isolated complex I deficiency (ORPHA:2609, very frequent)
- AFF3: KINSSHIP syndrome (OMIM:619297, 1/18)
- EXOSC2: retinitis pigmentosa-hearing loss-premature aging-short stature-facial dysmorphism syndrome (OMIM:617763, 1/3)
- FANCB: Fanconi anemia (ORPHA:84, occasional)
- CHN1: Duane retraction syndrome (ORPHA:233, occasional)
- IRF2BPL: neurodevelopmental disorder with regression, abnormal movements, loss of speech, and seizures (OMIM:618088, 1/7)
- IFT88: Retinitis pigmentosa (ORPHA:791, very frequent)
- FOXP1: intellectual disability-severe speech delay-mild dysmorphism syndrome (OMIM:613670, 1/3); FOXP1 Syndrome (ORPHA:391372, occasional)
- ZIC4: Isolated Dandy-Walker malformation (ORPHA:217, very rare)
- DHCR7: Smith-Lemli-Opitz syndrome (ORPHA:818, occasional); Smith-Lemli-Opitz syndrome (OMIM:270400)
- FBXL4: mitochondrial DNA depletion syndrome 13 (OMIM:615471, 12/59)
- SDHD: Isolated succinate-CoQ reductase deficiency (ORPHA:3208, very rare)
- TULP1: retinitis pigmentosa 14 (OMIM:600132, 5/5); Retinitis pigmentosa (ORPHA:791, very frequent); Leber congenital amaurosis (ORPHA:65, frequent); 1 more
- CEP104 (centrosomal protein 104): autosomal recessive intellectual developmental disorder 77 (OMIM:619988, 1/1); Isolated Joubert syndrome (ORPHA:475, frequent)
- CLDN11: leukodystrophy, hypomyelinating, 22 (OMIM:619328, 3/3)
- PEX7: Adult Refsum disease (ORPHA:773, occasional); adult Refsum disease (OMIM:266500)
- HS6ST1 (heparan sulfate 6-O-sulfotransferase 1): Kallmann syndrome (ORPHA:478, occasional)
- PRPF6: Retinitis pigmentosa (ORPHA:791, very frequent)
- TBCK: hypotonia, infantile, with psychomotor retardation and characteristic facies 3 (OMIM:616900, 2/6); TBCK-related encephalopathy-severe hypotonia-craniofacial dysmorphism syndrome (ORPHA:488632, very rare)
- MPDU1: MPDU1-congenital disorder of glycosylation (OMIM:609180)
- FRMD5: neurodevelopmental disorder with eye movement abnormalities and ataxia (OMIM:620094, 4/8)
- ADGRG1: bilateral frontoparietal polymicrogyria (OMIM:606854); Bilateral perisylvian polymicrogyria (ORPHA:98889, occasional)
- RIMS2: cone-rod synaptic disorder syndrome, congenital nonprogressive (OMIM:618970, 5/7)
- DOHH (deoxyhypusine hydroxylase): neurodevelopmental disorder with microcephaly, cerebral atrophy, and visual impairment (OMIM:620066, 3/5)
- EIF2S3: MEHMO syndrome (ORPHA:85282, frequent)
- MT-TW: Mitochondrial DNA-associated Leigh syndrome (ORPHA:255210, occasional)
- SAG: Retinitis pigmentosa (ORPHA:791, very frequent); Oguchi disease (ORPHA:75382, very rare)
- SLC35A1: SLC35A1-congenital disorder of glycosylation (OMIM:603585)
- KIDINS220: spastic paraplegia, intellectual disability, nystagmus, and obesity (OMIM:617296, 3/3); Spastic paraplegia-intellectual disability-nystagmus-obesity syndrome (ORPHA:521390, frequent)
- BBIP1: Bardet-Biedl syndrome (ORPHA:110, frequent)
- CACNA2D4: Cone rod dystrophy (ORPHA:1872, occasional)
- UGGT1: Congenital disorder of glycosylation, type IICC (OMIM:621381, 1/8)
- XRCC4 (X-ray repair cross complementing 4): short stature, microcephaly, and endocrine dysfunction (OMIM:616541, 2/2)
- GMPPA: alacrima, achalasia, and impaired intellectual development syndrome (OMIM:615510, 2/11)
- ALG3: ALG3-CDG (ORPHA:79321, very rare)
- FLRT3: Kallmann syndrome (ORPHA:478, occasional)
- REEP6: Retinitis pigmentosa (ORPHA:791, very frequent)
- NDUFS6: Isolated complex I deficiency (ORPHA:2609, very frequent); mitochondrial complex I deficiency, nuclear type 9 (OMIM:618232)
- NUBPL: Isolated complex I deficiency (ORPHA:2609, very frequent); mitochondrial complex I deficiency, nuclear type 21 (OMIM:618242, 1/1)
- EXOSC8: Pontocerebellar hypoplasia type 1 (ORPHA:2254, frequent)
- UBAP2L: neurodevelopmental disorder with impaired language, behavioral abnormalities, and dysmorphic facies (OMIM:620494, 2/2)
- CERKL: Retinitis pigmentosa (ORPHA:791, very frequent)
- TMEM216: Retinitis pigmentosa (ORPHA:791, very frequent); Joubert syndrome 2 (OMIM:608091); Joubert syndrome with oculorenal defect (ORPHA:2318, frequent); 1 more
- SON: ZTTK syndrome (ORPHA:500150, occasional)
- MT-ATP8 (mitochondrially encoded ATP synthase 8): Isolated ATP synthase deficiency (ORPHA:254913, occasional)
- SLC19A2 (solute carrier family 19 member 2): thiamine-responsive megaloblastic anemia syndrome (OMIM:249270)
- MAF: Cataract-microcornea syndrome (ORPHA:1377, occasional)
- ATXN7: Spinocerebellar ataxia type 7 (ORPHA:94147, frequent); spinocerebellar ataxia 7 (OMIM:164500, 2/2)
- MT-ND5: Mitochondrial DNA-associated Leigh syndrome (ORPHA:255210, occasional)
- HSPG2: 1p36 deletion syndrome (ORPHA:1606, occasional)
- PAK2: Knobloch syndrome (ORPHA:1571, frequent)
- MDGA2: Non-specific early-onset epileptic encephalopathy (ORPHA:442835, occasional); developmental and epileptic encephalopathy 122 (OMIM:621608, 1/1)
- TONSL: SPONASTRIME dysplasia (ORPHA:93357, occasional)
- ERCC3: Trichothiodystrophy (ORPHA:33364, occasional); Xeroderma pigmentosum-Cockayne syndrome complex (ORPHA:220295, very frequent)
- STX3: retinal dystrophy and microvillus inclusion disease (OMIM:619446, 5/10)
- PIGN: Multiple congenital anomalies-hypotonia-seizures syndrome (ORPHA:280633, very frequent); multiple congenital anomalies-hypotonia-seizures syndrome 1 (OMIM:614080)
- EGR2: Charcot-Marie-Tooth disease type 3 (OMIM:145900, occasional)
- GPR179: congenital stationary night blindness 1E (OMIM:614565, 4/7)
- PCYT2: spastic paraplegia 82, autosomal recessive (OMIM:618770, 4/4)
- NDUFA9: Isolated complex I deficiency (ORPHA:2609, very frequent)
- GJC2: leukodystrophy, hypomyelinating, 2 (OMIM:608804, 5/5)
- BBS7: Bardet-Biedl syndrome (ORPHA:110, frequent)
- IFT27: Bardet-Biedl syndrome (ORPHA:110, frequent)
- GTF3C3: neurodevelopmental disorder with dysmorphic facies, brain anomalies, and seizures (OMIM:621201, 1/1)
- ABCC9: intellectual disability and myopathy syndrome (OMIM:619719, 1/6)
- PUS3: Severe growth deficiency-strabismus-extensive dermal melanocytosis-intellectual disability syndrome (ORPHA:488627, occasional)
- UROC1: urocanic aciduria (OMIM:276880, 1/1)
- ATP5F1E: Isolated ATP synthase deficiency (ORPHA:254913, occasional)
- ATP5PO: Isolated ATP synthase deficiency (ORPHA:254913, occasional)
- TTLL5: Cone rod dystrophy (ORPHA:1872, occasional)
- SCN1A: Non-specific early-onset epileptic encephalopathy (ORPHA:442835, occasional); developmental and epileptic encephalopathy 6B (OMIM:619317, 2/9)
- ZNF408: Retinitis pigmentosa (ORPHA:791, very frequent)
- XRCC2: Fanconi anemia (ORPHA:84, occasional)
- SYNE1: autosomal recessive ataxia, Beauce type (OMIM:610743); Juvenile amyotrophic lateral sclerosis (ORPHA:300605, occasional)
- TUBA1A: Lissencephaly due to TUBA1A mutation (ORPHA:171680, occasional)
- ALS2: amyotrophic lateral sclerosis type 2, juvenile (OMIM:205100, 1/3); Juvenile amyotrophic lateral sclerosis (ORPHA:300605, occasional)
- H3-3A: Bryant-Li-Bhoj neurodevelopmental syndrome 1 (OMIM:619720, 3/33)
- CTDP1: congenital cataracts-facial dysmorphism-neuropathy syndrome (OMIM:604168); Congenital cataracts-facial dysmorphism-neuropathy syndrome (ORPHA:48431, very frequent)
- GNAS: Pseudohypoparathyroidism type 1A (ORPHA:79443, frequent); Pseudohypoparathyroidism type 1C (ORPHA:79444, frequent); pseudohypoparathyroidism type 1A (OMIM:103580); 3 more
- RPGRIP1: Cone rod dystrophy (ORPHA:1872, occasional); Leber congenital amaurosis (ORPHA:65, frequent); cone-rod dystrophy 13 (OMIM:608194, 11/16); 1 more
- WDR48: Autosomal recessive spastic paraplegia type 60 (ORPHA:401800, frequent)
- TMEM106B: leukodystrophy, hypomyelinating, 16 (OMIM:617964, 4/4)
- UFSP2 (UFM1 specific peptidase 2): Non-specific early-onset epileptic encephalopathy (ORPHA:442835, occasional)
- PHYH: Adult Refsum disease (ORPHA:773, occasional); adult Refsum disease (OMIM:266500)
- AFG3L2: optic atrophy 12 (OMIM:618977, 2/2); Spinocerebellar ataxia type 28 (ORPHA:101109, frequent)
- PPFIBP1: neurodevelopmental disorder with seizures, microcephaly, and brain abnormalities (OMIM:620024, 4/16)
- CRELD1: Jeffries-Lakhani neurodevelopmental syndrome (OMIM:620771, 2/18)
- MAFB: Duane retraction syndrome (ORPHA:233, occasional)
- TAOK1: developmental delay with or without intellectual impairment or behavioral abnormalities (OMIM:619575, 1/8)
- EEF1A2: Non-specific early-onset epileptic encephalopathy (ORPHA:442835, occasional)
- PMPCA: autosomal recessive spinocerebellar ataxia 2 (OMIM:213200, occasional)
- RNASEH2B: Aicardi-Goutières syndrome (ORPHA:51, occasional)
- CASK: syndromic X-linked intellectual disability Najm type (OMIM:300749, occasional); X-linked intellectual disability, Najm type (ORPHA:163937, frequent)
- FOXG1: Non-specific early-onset epileptic encephalopathy (ORPHA:442835, occasional)
- CAV1: partial lipodystrophy, congenital cataracts, and neurodegeneration syndrome (OMIM:606721, 1/3)
- SLC52A2: Brown-Vialetto-van Laere syndrome 2 (OMIM:614707, occasional)
- TFAP2A: branchiooculofacial syndrome (OMIM:113620)
- KRT10: congenital reticular ichthyosiform erythroderma (OMIM:609165, 2/6)
- GRK1: Oguchi disease (ORPHA:75382, very rare)
- PGAP1: intellectual disability, autosomal recessive 42 (OMIM:615802, 1/1)
- NDUFAF1: Isolated complex I deficiency (ORPHA:2609, very frequent)
- TTC19: mitochondrial complex III deficiency nuclear type 2 (OMIM:615157, 2/4)
- PEX14: Infantile Refsum disease (ORPHA:772, frequent); Neonatal adrenoleukodystrophy (ORPHA:44, very frequent); Zellweger syndrome (ORPHA:912, frequent)
- MRAS: Noonan syndrome (ORPHA:648, occasional)
- FRRS1L: developmental and epileptic encephalopathy, 37 (OMIM:616981, 1/8)
- DHX37: neurodevelopmental disorder with brain anomalies and with or without vertebral or cardiac anomalies (OMIM:618731, 1/5)
- ABCB7: X-linked sideroblastic anemia and spinocerebellar ataxia (ORPHA:2802, frequent); X-linked sideroblastic anemia with ataxia (OMIM:301310, 9/9)
- TEFM: combined oxidative phosphorylation deficiency 58 (OMIM:620451, 3/6)
- NCAPG2: Khan-Khan-Katsanis syndrome (OMIM:618460, 1/2)
- LAGE3: Galloway-Mowat syndrome 2, X-linked (OMIM:301006, 1/3)
- GDF3: microphthalmia, isolated, with coloboma 6 (OMIM:613703)
- COQ4: neonatal encephalomyopathy-cardiomyopathy-respiratory distress syndrome (OMIM:616276, 1/1)
- TOE1: Pontocerebellar hypoplasia type 7 (ORPHA:284339, occasional); pontocerebellar hypoplasia type 7 (OMIM:614969, 4/7)
- TCTN3: Orofaciodigital syndrome type 6 (ORPHA:2754, frequent); Isolated Joubert syndrome (ORPHA:475, frequent)
- TTR: amyloidosis, hereditary systemic 1 (OMIM:105210)
- IFT122: cranioectodermal dysplasia 1 (OMIM:218330); Cranioectodermal dysplasia (ORPHA:1515, occasional)
- KIF2A: complex cortical dysplasia with other brain malformations 3 (OMIM:615411, occasional)
- MERTK: Retinitis pigmentosa (ORPHA:791, very frequent)
- MCCC1: 3-methylcrotonyl-CoA carboxylase 1 deficiency (OMIM:210200, 1/1)
- ANO10: autosomal recessive spinocerebellar ataxia 10 (OMIM:613728, 8/8)
- DRAM2: Cone rod dystrophy (ORPHA:1872, occasional)
- BRCA2: Fanconi anemia (ORPHA:84, occasional)
- BBS4: Bardet-Biedl syndrome (ORPHA:110, frequent)
- TMEM231: Joubert syndrome with oculorenal defect (ORPHA:2318, frequent); Orofaciodigital syndrome type 6 (ORPHA:2754, frequent)
- KIAA0586: Isolated Joubert syndrome (ORPHA:475, frequent)
- ACTL6B: Non-specific early-onset epileptic encephalopathy (ORPHA:442835, occasional)
- HK1: neurodevelopmental disorder with visual defects and brain anomalies (OMIM:618547, 1/7)
- MAG: hereditary spastic paraplegia 75 (OMIM:616680, 5/5); Autosomal recessive spastic paraplegia type 75 (ORPHA:459056, frequent)
- SLC9A6: Christianson syndrome (ORPHA:85278, frequent)
- RNU7-1: Aicardi-Goutieres syndrome 9 (OMIM:619487, 1/16); Aicardi-Goutières syndrome (ORPHA:51, occasional)
- YARS2: myopathy, lactic acidosis, and sideroblastic anemia 2 (OMIM:613561)
- KCNB1: Non-specific early-onset epileptic encephalopathy (ORPHA:442835, occasional)
- RAB18: Warburg micro syndrome 3 (OMIM:614222)
- SRY (sex determining region Y): 45,X/46,XY mixed gonadal dysgenesis (ORPHA:1772, occasional)
- CPSF3: neurodevelopmental disorder with microcephaly, hypotonia, nystagmus, and seizures (OMIM:619876, 5/8)
- MVK: mevalonic aciduria (OMIM:610377)
- SPRY4: Kallmann syndrome (ORPHA:478, occasional)
- PEX26: Infantile Refsum disease (ORPHA:772, frequent); Neonatal adrenoleukodystrophy (ORPHA:44, very frequent); peroxisome biogenesis disorder 7A (Zellweger) (OMIM:614872, 1/1); 1 more
- SOX10: PCWH syndrome (OMIM:609136, 2/2); Peripheral demyelinating neuropathy-central dysmyelinating leukodystrophy-Waardenburg syndrome-Hirschsprung disease (ORPHA:163746, very frequent); Kallmann syndrome (ORPHA:478, occasional); 1 more
- NDUFAF5: Isolated complex I deficiency (ORPHA:2609, very frequent); mitochondrial complex I deficiency, nuclear type 16 (OMIM:618238)
- VWA3B: spinocerebellar ataxia, autosomal recessive 22 (OMIM:616948)
- LYST: Chediak-Higashi syndrome (OMIM:214500)
- CDH3: Hypotrichosis with juvenile macular degeneration (ORPHA:1573, occasional)
- IFT52: Cranioectodermal dysplasia (ORPHA:1515, occasional); short-rib thoracic dysplasia 16 with or without polydactyly (OMIM:617102, 1/1)
- TANGO2: Recurrent metabolic encephalomyopathic crises-rhabdomyolysis-cardiac arrhythmia-intellectual disability syndrome (ORPHA:480864, occasional)
- MAB21L2: colobomatous microphthalmia-rhizomelic dysplasia syndrome (OMIM:615877)
- HSPD1: leukodystrophy, hypomyelinating, 4 (OMIM:612233, 9/10)
- CFAP410: Cone rod dystrophy (ORPHA:1872, occasional); axial spondylometaphyseal dysplasia (OMIM:602271, 2/7)
- WT1 (WT1 transcription factor): aniridia 1 (OMIM:106210, 8/10); WAGR syndrome (ORPHA:893, frequent)
- RARS1: leukodystrophy, hypomyelinating, 9 (OMIM:616140, 4/4); RARS-related autosomal recessive hypomyelinating leukodystrophy (ORPHA:438114, frequent)
- LSM11: Aicardi-Goutieres syndrome 8 (OMIM:619486, 1/2); Aicardi-Goutières syndrome (ORPHA:51, occasional)
- MPLKIP: trichothiodystrophy 4, nonphotosensitive (OMIM:234050, occasional); Trichothiodystrophy (ORPHA:33364, occasional)
- FANCF: Fanconi anemia (ORPHA:84, occasional)
- GABRA3: epilepsy, X-linked 2, with or without impaired intellectual development and dysmorphic features (OMIM:301091, 6/15)
- HIKESHI: leukodystrophy, hypomyelinating, 13 (OMIM:616881, 4/6)
- CLDN19 (claudin 19): renal hypomagnesemia 5 with ocular involvement (OMIM:248190, 11/11); Primary hypomagnesemia with hypercalciuria and nephrocalcinosis with severe ocular involvement (ORPHA:2196, very frequent)
- RAB11B (RAB11B, member RAS oncogene family): neurodevelopmental disorder with ataxic gait, absent speech, and decreased cortical white matter (OMIM:617807, 2/3)
- MRPS34: combined oxidative phosphorylation deficiency 32 (OMIM:617664, 1/6)
- SPTBN2: autosomal recessive spinocerebellar ataxia 14 (OMIM:615386, 3/3); Spectrin-associated autosomal recessive cerebellar ataxia (ORPHA:352403, occasional)
- JAM2: basal ganglia calcification, idiopathic, 8, autosomal recessive (OMIM:618824, 2/7)
- AGK: Sengers syndrome (OMIM:212350); Congenital cataract-hypertrophic cardiomyopathy-mitochondrial myopathy syndrome (ORPHA:1369, very frequent)
- FA2H: hereditary spastic paraplegia 35 (OMIM:612319)
- SCN4A (sodium voltage-gated channel alpha subunit 4): paramyotonia congenita of Von Eulenburg (OMIM:168300, 1/1)
- TMEM163: leukodystrophy, hypomyelinating, 25 (OMIM:620243, 6/6)
- ATXN8: Spinocerebellar ataxia type 8 (ORPHA:98760, frequent); spinocerebellar ataxia type 8 (OMIM:608768)
- PEX19 (peroxisomal biogenesis factor 19): Infantile Refsum disease (ORPHA:772, frequent); Neonatal adrenoleukodystrophy (ORPHA:44, very frequent); Zellweger syndrome (ORPHA:912, frequent)
- CEP78: cone-rod dystrophy and hearing loss 1 (OMIM:617236, 1/3)
- RNU12: Congenital cerebellar ataxia due to RNU12 mutation (ORPHA:512260, occasional)
- AIMP1: leukodystrophy, hypomyelinating, 3 (OMIM:260600, 7/7)
- KCNMA1: Generalized epilepsy-paroxysmal dyskinesia syndrome (ORPHA:79137, occasional); Liang-Wang syndrome (OMIM:618729, 1/9)
- TRAK1: Non-specific early-onset epileptic encephalopathy (ORPHA:442835, occasional)
- MOCS1: sulfite oxidase deficiency due to molybdenum cofactor deficiency type A (OMIM:252150)
- LZTR1: Noonan syndrome (ORPHA:648, occasional)
- RNU6-2: Retinitis pigmentosa (ORPHA:791, very frequent)
- CBY1: Isolated Joubert syndrome (ORPHA:475, frequent)
- SQSTM1: neurodegeneration with ataxia, dystonia, and gaze palsy, childhood-onset (OMIM:617145, 2/11)
- FOXL2: blepharophimosis, ptosis, and epicanthus inversus syndrome (OMIM:110100); Blepharophimosis-ptosis-epicanthus inversus syndrome plus (ORPHA:572333, very rare)
- MME: spinocerebellar ataxia 43 (OMIM:617018, 1/7)
- ASAH1: Farber disease (ORPHA:333, very rare)
- SETX: spinocerebellar ataxia, autosomal recessive, with axonal neuropathy 2 (OMIM:606002, 15/29)
- IFT172 (intraflagellar transport 172): Bardet-Biedl syndrome (ORPHA:110, frequent); Retinitis pigmentosa (ORPHA:791, very frequent)
- NDNF: Kallmann syndrome (ORPHA:478, occasional)
- EXOSC3: Pontocerebellar hypoplasia type 1 (ORPHA:2254, frequent); pontocerebellar hypoplasia type 1B (OMIM:614678)
- PLK4: Autosomal recessive chorioretinopathy-microcephaly syndrome (ORPHA:2518, frequent)
- SYNJ1: Non-specific early-onset epileptic encephalopathy (ORPHA:442835, occasional)
- EEF2: Spinocerebellar ataxia type 26 (ORPHA:101112, frequent); spinocerebellar ataxia type 26 (OMIM:609306)
- MED12: blepharophimosis - intellectual disability syndrome, MKB type (OMIM:300895, 2/5)
- PDE6G (phosphodiesterase 6G): Retinitis pigmentosa (ORPHA:791, very frequent)
- SAXO6: Retinitis pigmentosa (ORPHA:791, very frequent)
- MKS1: Joubert syndrome with ocular anomaly (ORPHA:220493, frequent); Bardet-Biedl syndrome (ORPHA:110, frequent); Isolated Joubert syndrome (ORPHA:475, frequent); 1 more
- PTBP1: STAD syndrome (OMIM:621495, 1/25)
- COL4A2: autosomal recessive brain small vessel disease 2B (OMIM:621414, 1/1)
- DCX: lissencephaly type 1 due to doublecortin gene mutation (OMIM:300067)
- SACS: Charlevoix-Saguenay spastic ataxia (OMIM:270550, 18/18)
- ABCA4: Cone rod dystrophy (ORPHA:1872, occasional); Retinitis pigmentosa (ORPHA:791, very frequent)
- DEGS1: leukodystrophy, hypomyelinating, 18 (OMIM:618404, 12/19)
- TAF1: intellectual developmental disorder, X-linked, syndromic 33 (OMIM:300966, 2/9)
- SALL2: coloboma, ocular, autosomal recessive (OMIM:216820, 3/3)
- NELFA: Wolf-Hirschhorn syndrome (ORPHA:280, occasional)
- SLC6A6: hypotaurinemic retinal degeneration and cardiomyopathy (OMIM:145350, 2/2)
- HNRNPH1: neurodevelopmental disorder with craniofacial dysmorphism and skeletal defects (OMIM:620083, 1/7)
- MMADHC: Homocystinuria-megaloblastic anemia cblD type (OMIM:620952, 1/1); methylmalonic aciduria and homocystinuria type cblD (OMIM:277410)
- TOPORS: Retinitis pigmentosa (ORPHA:791, very frequent); Orofaciodigital syndrome type 6 (ORPHA:2754, frequent)
- MAU2: Cornelia de Lange syndrome (ORPHA:199, occasional)
- RFWD3: Fanconi anemia (ORPHA:84, occasional)
- MPV17: mitochondrial DNA depletion syndrome 6 (hepatocerebral type) (OMIM:256810, 12/14)
- SIX6: colobomatous optic disc-macular atrophy-chorioretinopathy syndrome (OMIM:212550)
- MT-ND6: Mitochondrial DNA-associated Leigh syndrome (ORPHA:255210, occasional)
- ANOS1: Kallmann syndrome (ORPHA:478, occasional)
- ADPRS: neurodegeneration, childhood-onset, stress-induced, with variable ataxia and seizures (OMIM:618170, 3/11)
- WDPCP: Bardet-Biedl syndrome (ORPHA:110, frequent)
- BUB1B: mosaic variegated aneuploidy syndrome 1 (OMIM:257300)
- NALCN: hypotonia, infantile, with psychomotor retardation and characteristic facies 1 (OMIM:615419)
- CPLX1: Wolf-Hirschhorn syndrome (OMIM:194190, frequent); Wolf-Hirschhorn syndrome (ORPHA:280, occasional)
- TUBB4A: leukodystrophy, hypomyelinating, 6 (OMIM:612438, 2/11)

Identifier: HP:0000639
Synonyms: Involuntary, rapid, rhythmic eye movements
Parent terms: is a Abnormal involuntary eye movements
Child terms with annotated genes: Gaze-evoked nystagmus (56); Horizontal nystagmus (131); Nystagmus-induced head nodding (19); Rotary nystagmus (26); Congenital nystagmus (25); Vestibular nystagmus (1); Vertical nystagmus (25); Pendular nystagmus (46); Convergence-retraction nystagmus (1); Divergence nystagmus (1)
